Cell type: Anterior foregut endoderm cell, Lung
Species: Homo sapiens
Database: CellMarker 2.0
Cell Ontology: CL:0000223
Papers: Generation of alveolar epithelial spheroids via isolated progenitor cells from human pluripotent stem cells. Stem cell reports 2014 (PMID 25241738)
Tissue: Lung
Condition: normal

Marker genes (1):
- Carboxypeptidase M: experiment (PMID 25241738)
